Organism: Drosophila melanogaster
Source: Alliance of Genome Resources curated wild-type expression (part 1 of 2)

Genes expressed here (492):
- CG4679: (embryonic stage 8, RNA in situ); (embryonic stage 7, RNA in situ)
- CG11444: (embryonic stage 7, RNA in situ); (embryonic stage 8, RNA in situ)
- CG31038: (embryonic stage 5, RNA in situ); (embryonic stage 7, RNA in situ); 3 more
- CG9953: (embryonic stage 7, RNA in situ); (embryonic stage 8, RNA in situ)
- CG31909 (uncharacterized protein): (embryonic stage 5, RNA in situ); (embryonic stage 4, RNA in situ); 1 more
- CG9799: (embryonic stage 7, RNA in situ); (embryonic stage 8, RNA in situ)
- cmb: (embryonic stage 8, RNA in situ); (embryonic stage 7, RNA in situ)
- CG1233: (embryonic stage 8, RNA in situ); (embryonic stage 7, RNA in situ)
- ND-24: (embryonic stage 8, RNA in situ); (embryonic stage 7, RNA in situ)
- Mkp3: (embryonic stage 4, RNA in situ); (embryonic stage 5, RNA in situ); 1 more
- CG8067 (uncharacterized protein): (embryonic stage 8, RNA in situ); (embryonic stage 7, RNA in situ)
- Bap60: (embryonic stage 7, RNA in situ); (embryonic stage 8, RNA in situ)
- ImpE2: (embryonic stage 5, RNA in situ); (embryonic stage 4, RNA in situ); 3 more
- l(3)07882 (lethal (3) 07882): (embryonic stage 8, RNA in situ); (embryonic stage 7, RNA in situ)
- CG12128: (embryonic stage 7, RNA in situ); (embryonic stage 8, RNA in situ)
- lolal: (embryonic stage 8, RNA in situ); (embryonic stage 7, RNA in situ)
- gb: (embryonic stage 7, RNA in situ); (embryonic stage 8, RNA in situ)
- BI-1: (embryonic stage 8, RNA in situ); (embryonic stage 7, RNA in situ)
- tipE: (embryonic stage 4, RNA in situ); (embryonic stage 5, RNA in situ); 1 more
- GstS1: (embryonic stage 8, RNA in situ); (embryonic stage 7, RNA in situ)
- Cpsf100: (embryonic stage 8, RNA in situ); (embryonic stage 7, RNA in situ)
- l(3)04053: (embryonic stage 8, RNA in situ); (embryonic stage 7, RNA in situ)
- CG31917: (embryonic stage 8, RNA in situ); (embryonic stage 7, RNA in situ)
- Tre1: (embryonic stage 8, RNA in situ); (embryonic stage 7, RNA in situ)
- Nek2: (embryonic stage 7, RNA in situ); (embryonic stage 8, RNA in situ)
- und: (embryonic stage 7, RNA in situ); (embryonic stage 8, RNA in situ)
- sim: (embryonic stage 7, RNA in situ); (embryonic stage 8, RNA in situ)
- zuc: (embryonic stage 7, RNA in situ); (embryonic stage 8, RNA in situ)
- Sec61beta: (embryonic stage 8, RNA in situ); (embryonic stage 4, RNA in situ); 3 more
- Fkbp39: (embryonic stage 7, RNA in situ); (embryonic stage 8, RNA in situ)
- Catsup: (embryonic stage 7, RNA in situ); (embryonic stage 8, RNA in situ)
- CG14641: (embryonic stage 7, RNA in situ); (embryonic stage 8, RNA in situ)
- Chrac-14: (embryonic stage 7, RNA in situ); (embryonic stage 8, RNA in situ)
- l(2)09851: (embryonic stage 7, RNA in situ); (embryonic stage 8, RNA in situ)
- Ns2 (Nucleostemin 2): (embryonic stage 8, RNA in situ); (embryonic stage 7, RNA in situ)
- Cyp12d1-d: (embryonic stage 8, RNA in situ); (embryonic stage 7, RNA in situ)
- oaf: (embryonic stage 8, RNA in situ); (embryonic stage 7, RNA in situ)
- asf1: (embryonic stage 7, RNA in situ); (embryonic stage 8, RNA in situ)
- CG11164 (uncharacterized protein): (embryonic stage 7, RNA in situ); (embryonic stage 8, RNA in situ)
- alien (alien): (embryonic stage 8, RNA in situ); (embryonic stage 7, RNA in situ)
- ND-ASHI: (embryonic stage 8, RNA in situ); (embryonic stage 7, RNA in situ)
- Glg1: (embryonic stage 7, RNA in situ); (embryonic stage 8, RNA in situ)
- c12.1: (embryonic stage 8, RNA in situ); (embryonic stage 7, RNA in situ)
- dbe: (embryonic stage 8, RNA in situ); (embryonic stage 7, RNA in situ)
- Ndae1 (Na[+]-driven anion exchanger 1): (embryonic stage 8, RNA in situ); (embryonic stage 6, RNA in situ); 3 more
- CG7071 (uncharacterized protein): (embryonic stage 8, RNA in situ); (embryonic stage 7, RNA in situ)
- Gabat: (embryonic stage 7, RNA in situ); (embryonic stage 8, RNA in situ)
- path: (embryonic stage 8, RNA in situ); (embryonic stage 7, RNA in situ)
- dve: (embryonic stage 8, RNA in situ); (embryonic stage 7, RNA in situ)
- CycE: (embryonic stage 7, RNA in situ); (embryonic stage 8, RNA in situ)
- CycT: (embryonic stage 6, RNA in situ); (embryonic stage 4, RNA in situ); 1 more
- REG: (embryonic stage 7, RNA in situ); (embryonic stage 8, RNA in situ)
- CG32625: (embryonic stage 8, RNA in situ); (embryonic stage 7, RNA in situ)
- CG11555: (embryonic stage 7, RNA in situ); (embryonic stage 8, RNA in situ)
- ATPsynF: (embryonic stage 7, RNA in situ); (embryonic stage 8, RNA in situ)
- crq: (embryonic stage 7, RNA in situ); (embryonic stage 8, RNA in situ)
- CG13784: (embryonic stage 7, RNA in situ); (embryonic stage 8, RNA in situ)
- Best2: (embryonic stage 5, RNA in situ); (embryonic stage 4, RNA in situ); 1 more
- cib: (embryonic stage 7, RNA in situ); (embryonic stage 8, RNA in situ)
- CG7987: (embryonic stage 7, RNA in situ); (embryonic stage 8, RNA in situ)
- Cyt-b5: (embryonic stage 7, RNA in situ); (embryonic stage 8, RNA in situ)
- larp: (embryonic stage 8, RNA in situ); (embryonic stage 7, RNA in situ)
- Gbs-70E: (embryonic stage 4, RNA in situ); (embryonic stage 8, RNA in situ); 3 more
- stumps: (embryonic stage 5, RNA in situ); (embryonic stage 4, RNA in situ); 3 more
- Prosalpha4: (embryonic stage 8, RNA in situ); (embryonic stage 7, RNA in situ)
- sprt: (embryonic stage 5, RNA in situ); (embryonic stage 4, RNA in situ); 1 more
- Tom20: (embryonic stage 8, RNA in situ); (embryonic stage 7, RNA in situ)
- ZnT63C: (embryonic stage 7, RNA in situ); (embryonic stage 8, RNA in situ)
- Nrt: (embryonic stage 8, RNA in situ); (embryonic stage 7, RNA in situ)
- CG12420: (embryonic stage 4, RNA in situ); (embryonic stage 5, RNA in situ); 1 more
- chrb: (embryonic stage 4, RNA in situ); (embryonic stage 5, RNA in situ); 1 more
- Non3: (embryonic stage 8, RNA in situ); (embryonic stage 7, RNA in situ)
- Cpr78Cb: (embryonic stage 4, RNA in situ); (embryonic stage 5, RNA in situ); 3 more
- grim: (embryonic stage 4, RNA in situ); (embryonic stage 5, RNA in situ); 1 more
- Mondo: (embryonic stage 7, RNA in situ); (embryonic stage 8, RNA in situ)
- alphaCOP: (embryonic stage 8, RNA in situ); (embryonic stage 7, RNA in situ)
- phu: (embryonic stage 7, RNA in situ); (embryonic stage 4, RNA in situ); 3 more
- ltl: (embryonic stage 7, RNA in situ); (embryonic stage 6, RNA in situ); 3 more
- Trm7-32: (embryonic stage 5, RNA in situ); (embryonic stage 4, RNA in situ); 1 more
- CG9667: (embryonic stage 8, RNA in situ); (embryonic stage 7, RNA in situ)
- dap: (embryonic stage 5, RNA in situ); (embryonic stage 6, RNA in situ); 1 more
- Bub3: (embryonic stage 7, RNA in situ); (embryonic stage 8, RNA in situ)
- COX7B (Cytochrome c oxidase subunit 7B): (embryonic stage 8, RNA in situ); (embryonic stage 7, RNA in situ)
- Kdm4A: (embryonic stage 8, RNA in situ); (embryonic stage 7, RNA in situ)
- Cdk1: (embryonic stage 8, RNA in situ); (embryonic stage 7, RNA in situ)
- Dcp-1: (embryonic stage 8, RNA in situ); (embryonic stage 7, RNA in situ)
- Alp1: (embryonic stage 5, RNA in situ); (embryonic stage 4, RNA in situ); 3 more
- Bin1: (embryonic stage 8, RNA in situ); (embryonic stage 7, RNA in situ)
- LysRS: (embryonic stage 9, RNA in situ); (embryonic stage 10, RNA in situ)
- CG10747 (uncharacterized protein): (embryonic stage 8, RNA in situ); (embryonic stage 7, RNA in situ)
- CG34164: (embryonic stage 7, RNA in situ); (embryonic stage 8, RNA in situ)
- Sce: (embryonic stage 7, RNA in situ); (embryonic stage 8, RNA in situ)
- bard: (embryonic stage 8, RNA in situ); (embryonic stage 7, RNA in situ)
- wls: (embryonic stage 7, RNA in situ); (embryonic stage 8, RNA in situ)
- CG14805: (embryonic stage 8, RNA in situ); (embryonic stage 7, RNA in situ)
- CG9330: (embryonic stage 7, RNA in situ); (embryonic stage 8, RNA in situ)
- ktub: (embryonic stage 7, RNA in situ); (embryonic stage 8, RNA in situ)
- Pepck1: (embryonic stage 5, RNA in situ); (embryonic stage 4, RNA in situ); 3 more
- CG1785: (embryonic stage 7, RNA in situ); (embryonic stage 8, RNA in situ)
- Art4: (embryonic stage 8, RNA in situ); (embryonic stage 7, RNA in situ)
- peng: (embryonic stage 7, RNA in situ); (embryonic stage 8, RNA in situ)
- rngo: (embryonic stage 8, RNA in situ); (embryonic stage 7, RNA in situ)
- Sdc: (embryonic stage 7, RNA in situ); (embryonic stage 8, RNA in situ)
- croc: (embryonic stage 6, RNA in situ); (embryonic stage 4, RNA in situ); 1 more
- VhaM9.7-b: (embryonic stage 8, RNA in situ); (embryonic stage 7, RNA in situ)
- CG3036: (embryonic stage 7, RNA in situ); (embryonic stage 4, RNA in situ); 3 more
- pit: (embryonic stage 7, RNA in situ); (embryonic stage 8, RNA in situ)
- CG12177: (embryonic stage 6, RNA in situ); (embryonic stage 5, RNA in situ); 3 more
- Fbxl7: (embryonic stage 8, RNA in situ); (embryonic stage 7, RNA in situ)
- Gfat2: (embryonic stage 8, RNA in situ); (embryonic stage 7, RNA in situ)
- Keap1: (embryonic stage 7, RNA in situ); (embryonic stage 8, RNA in situ)
- term: (embryonic stage 8, RNA in situ); (embryonic stage 7, RNA in situ)
- mRpL37 (mitochondrial ribosomal protein L37): (embryonic stage 8, RNA in situ); (embryonic stage 7, RNA in situ)
- CG13300: (embryonic stage 4, RNA in situ); (embryonic stage 6, RNA in situ); 1 more
- Diap1: (embryonic stage 6, RNA in situ); (embryonic stage 5, RNA in situ); 3 more
- Cortactin: (embryonic stage 8, RNA in situ); (embryonic stage 7, RNA in situ)
- Myc: (embryonic stage 7, RNA in situ); (embryonic stage 4, RNA in situ); 3 more
- hth: (embryonic stage 8, RNA in situ); (embryonic stage 7, RNA in situ)
- egg (eggless): (embryonic stage 4, RNA in situ); (embryonic stage 5, RNA in situ); 3 more
- Tfb5: (embryonic stage 8, RNA in situ); (embryonic stage 7, RNA in situ)
- CG15628: (embryonic stage 4, RNA in situ); (embryonic stage 5, RNA in situ); 1 more
- Dph2: (embryonic stage 8, RNA in situ); (embryonic stage 7, RNA in situ)
- CG13912: (embryonic stage 7, RNA in situ); (embryonic stage 8, RNA in situ)
- neur: (embryonic stage 7, RNA in situ); (embryonic stage 8, RNA in situ)
- sala: (embryonic stage 6, RNA in situ); (embryonic stage 5, RNA in situ); 3 more
- CG8545 (uncharacterized protein): (embryonic stage 7, RNA in situ); (embryonic stage 8, RNA in situ)
- Ubc2: (embryonic stage 7, RNA in situ); (embryonic stage 8, RNA in situ)
- babos: (embryonic stage 7, RNA in situ); (embryonic stage 8, RNA in situ)
- CG8635: (embryonic stage 10, RNA in situ); (embryonic stage 9, RNA in situ)
- emb: (embryonic stage 7, RNA in situ); (embryonic stage 8, RNA in situ)
- TfIIFalpha: (embryonic stage 5, RNA in situ); (embryonic stage 7, RNA in situ); 3 more
- coro (Coronin): (embryonic stage 7, RNA in situ); (embryonic stage 8, RNA in situ)
- CG8960: (embryonic stage 8, RNA in situ); (embryonic stage 7, RNA in situ)
- TH1: (embryonic stage 7, RNA in situ); (embryonic stage 8, RNA in situ)
- SC35 (SR family splicing factor SC35): (embryonic stage 8, RNA in situ); (embryonic stage 7, RNA in situ)
- Hacl: (embryonic stage 6, RNA in situ); (embryonic stage 7, RNA in situ); 3 more
- Ssdp: (embryonic stage 7, RNA in situ); (embryonic stage 8, RNA in situ)
- mRpS28 (mitochondrial ribosomal protein S28): (embryonic stage 7, RNA in situ); (embryonic stage 8, RNA in situ)
- COX4: (embryonic stage 8, RNA in situ); (embryonic stage 7, RNA in situ)
- CG2915: (embryonic stage 5, RNA in situ); (embryonic stage 6, RNA in situ); 1 more
- sc: (embryonic stage 4, RNA in situ); (embryonic stage 5, RNA in situ); 1 more
- milt: (embryonic stage 8, RNA in situ); (embryonic stage 7, RNA in situ)
- Sema1a: (embryonic stage 8, RNA in situ); (embryonic stage 7, RNA in situ)
- CG14427: (embryonic stage 7, RNA in situ); (embryonic stage 8, RNA in situ)
- CG11696: (embryonic stage 7, RNA in situ); (embryonic stage 8, RNA in situ)
- GATAe: (embryonic stage 7, RNA in situ); (embryonic stage 8, RNA in situ)
- Hsdl2: (embryonic stage 7, RNA in situ); (embryonic stage 8, RNA in situ)
- GCS2alpha: (embryonic stage 8, RNA in situ); (embryonic stage 7, RNA in situ)
- Dp1: (embryonic stage 8, RNA in situ); (embryonic stage 7, RNA in situ)
- CG11247: (embryonic stage 7, RNA in situ); (embryonic stage 8, RNA in situ)
- emc (extra macrochaetae): (embryonic stage 8, RNA in situ); (embryonic stage 7, RNA in situ)
- Prx5 (Peroxiredoxin 5): (embryonic stage 8, RNA in situ); (embryonic stage 7, RNA in situ)
- CG5290: (embryonic stage 7, RNA in situ); (embryonic stage 8, RNA in situ)
- frj: (embryonic stage 7, RNA in situ); (embryonic stage 8, RNA in situ)
- scra: (embryonic stage 8, RNA in situ); (embryonic stage 7, RNA in situ)
- ttk: (embryonic stage 8, RNA in situ); (embryonic stage 5, RNA in situ); 3 more
- Ttd14: (embryonic stage 8, RNA in situ); (embryonic stage 6, RNA in situ); 3 more
- nmd (no mitochondrial derivative): (embryonic stage 8, RNA in situ); (embryonic stage 7, RNA in situ)
- Cpsf73: (embryonic stage 8, RNA in situ); (embryonic stage 7, RNA in situ)
- pod1: (embryonic stage 8, RNA in situ); (embryonic stage 7, RNA in situ)
- mbc: (embryonic stage 7, RNA in situ); (embryonic stage 8, RNA in situ)
- eIF3g1 (eukaryotic translation initiation factor 3 subunit g1): (embryonic stage 8, RNA in situ); (embryonic stage 7, RNA in situ)
- Dph1 (Diphthamide biosynthesis 1): (embryonic stage 7, RNA in situ); (embryonic stage 8, RNA in situ)
- brwl: (embryonic stage 7, RNA in situ); (embryonic stage 8, RNA in situ)
- eIF2γ: (embryonic stage 8, RNA in situ); (embryonic stage 7, RNA in situ)
- CG12730: (embryonic stage 7, RNA in situ); (embryonic stage 8, RNA in situ)
- SCOT: (embryonic stage 8, RNA in situ); (embryonic stage 7, RNA in situ)
- gce: (embryonic stage 6, RNA in situ); (embryonic stage 8, RNA in situ); 3 more
- whd: (embryonic stage 7, RNA in situ); (embryonic stage 8, RNA in situ)
- Usp5: (embryonic stage 8, RNA in situ); (embryonic stage 7, RNA in situ)
- CG32409: (embryonic stage 7, RNA in situ); (embryonic stage 8, RNA in situ)
- koi: (embryonic stage 7, RNA in situ); (embryonic stage 8, RNA in situ); 2 more
- rump (rumpelstiltskin): (embryonic stage 7, RNA in situ); (embryonic stage 8, RNA in situ)
- porin: (embryonic stage 8, RNA in situ); (embryonic stage 7, RNA in situ)
- cathD: (embryonic stage 7, RNA in situ); (embryonic stage 8, RNA in situ)
- Urod (Uroporphyrinogen decarboxylase): (embryonic stage 7, RNA in situ); (embryonic stage 8, RNA in situ)
- Ogdh: (embryonic stage 8, RNA in situ); (embryonic stage 7, RNA in situ); 2 more
- RhoGAP71E (Rho GTPase activating protein at 71E): (embryonic stage 7, RNA in situ); (embryonic stage 8, RNA in situ)
- Fer1HCH: (embryonic stage 7, RNA in situ); (embryonic stage 8, RNA in situ)
- MED17: (embryonic stage 7, RNA in situ); (embryonic stage 8, RNA in situ)
- CG1622: (embryonic stage 8, RNA in situ); (embryonic stage 7, RNA in situ)
- Slbp: (embryonic stage 8, RNA in situ); (embryonic stage 7, RNA in situ)
- zfh1: (embryonic stage 7, RNA in situ); (embryonic stage 8, RNA in situ)
- Rbp1: (embryonic stage 7, RNA in situ); (embryonic stage 8, RNA in situ)
- E2f2: (embryonic stage 7, RNA in situ); (embryonic stage 8, RNA in situ)
- Hacd2: (embryonic stage 8, RNA in situ); (embryonic stage 7, RNA in situ)
- RapGAP1 (Rap GTPase activating protein 1): (embryonic stage 8, RNA in situ); (embryonic stage 7, RNA in situ)
- bou: (embryonic stage 8, RNA in situ); (embryonic stage 7, RNA in situ)
- ND-15: (embryonic stage 5, RNA in situ); (embryonic stage 8, RNA in situ); 3 more
- CG9215: (embryonic stage 5, RNA in situ); (embryonic stage 6, RNA in situ); 1 more
- CG18273: (embryonic stage 8, RNA in situ); (embryonic stage 7, RNA in situ)
- Pdcd4: (embryonic stage 7, RNA in situ); (embryonic stage 8, RNA in situ)
- CG32486: (embryonic stage 8, RNA in situ); (embryonic stage 7, RNA in situ)
- l(2)05287 (lethal (2) 05287): (embryonic stage 7, RNA in situ); (embryonic stage 8, RNA in situ)
- mew (multiple edematous wings): (embryonic stage 7, RNA in situ); (embryonic stage 8, RNA in situ)
- Tsp: (embryonic stage 6, RNA in situ); (embryonic stage 4, RNA in situ); 1 more
- sna: (embryonic stage 4, RNA in situ); (embryonic stage 7, RNA in situ); 3 more
- l(3)neo38: (embryonic stage 7, RNA in situ); (embryonic stage 8, RNA in situ)
- RpL13A: (embryonic stage 8, RNA in situ); (embryonic stage 7, RNA in situ)
- mtd: (embryonic stage 7, RNA in situ); (embryonic stage 8, RNA in situ)
- CG3663: (embryonic stage 7, RNA in situ); (embryonic stage 8, RNA in situ)
- LanA: (embryonic stage 6, RNA in situ); (embryonic stage 5, RNA in situ); 3 more
- CG46280: (embryonic stage 7, RNA in situ); (embryonic stage 8, RNA in situ)
- put: (embryonic stage 7, RNA in situ); (embryonic stage 8, RNA in situ)
- Csl4 (Csl4): (embryonic stage 7, RNA in situ); (embryonic stage 8, RNA in situ)
- CG10053 (uncharacterized protein): (embryonic stage 7, RNA in situ); (embryonic stage 8, RNA in situ)
- RhoU: (embryonic stage 7, RNA in situ); (embryonic stage 8, RNA in situ)
- CG2246: (embryonic stage 8, RNA in situ); (embryonic stage 7, RNA in situ)
- Mad1 (Mitotic arrest-deficient 1): (embryonic stage 8, RNA in situ); (embryonic stage 7, RNA in situ)
- CG5021: (embryonic stage 7, RNA in situ); (embryonic stage 8, RNA in situ)
- Glos (Gaulos): (embryonic stage 8, RNA in situ); (embryonic stage 7, RNA in situ)
- nero: (embryonic stage 8, RNA in situ); (embryonic stage 7, RNA in situ)
- Tif-IA: (embryonic stage 8, RNA in situ); (embryonic stage 7, RNA in situ)
- CG8478: (embryonic stage 8, RNA in situ); (embryonic stage 7, RNA in situ)
- Cat: (embryonic stage 8, RNA in situ); (embryonic stage 7, RNA in situ)
- emei: (embryonic stage 8, RNA in situ); (embryonic stage 7, RNA in situ)
- Cys: (embryonic stage 8, RNA in situ); (embryonic stage 7, RNA in situ)
- CG6937: (embryonic stage 8, RNA in situ); (embryonic stage 7, RNA in situ)
- CG43800: (embryonic stage 5, RNA in situ); (embryonic stage 4, RNA in situ); 1 more
- SNCF: (embryonic stage 7, RNA in situ); (embryonic stage 8, RNA in situ)
- CG3927: (embryonic stage 8, RNA in situ); (embryonic stage 7, RNA in situ)
- awd: (embryonic stage 7, RNA in situ); (embryonic stage 8, RNA in situ)
- AlkB: (embryonic stage 7, RNA in situ); (embryonic stage 8, RNA in situ)
- MME1: (embryonic stage 7, RNA in situ); (embryonic stage 8, RNA in situ)
- CrebA: (embryonic stage 8, RNA in situ); (embryonic stage 4, RNA in situ); 3 more
- row: (embryonic stage 7, RNA in situ); (embryonic stage 8, RNA in situ)
- fok: (embryonic stage 8, RNA in situ); (embryonic stage 6, RNA in situ); 3 more
- Prosalpha5: (embryonic stage 7, RNA in situ); (embryonic stage 8, RNA in situ)
- bcd: (embryonic stage 5, RNA in situ); (embryonic stage 4, RNA in situ); 1 more
- Zasp52 (Z band alternatively spliced PDZ-motif protein 52): (embryonic stage 7, RNA in situ); (embryonic stage 8, RNA in situ)
- mod(mdg4): (embryonic stage 7, RNA in situ); (embryonic stage 8, RNA in situ)
- CG10467: (embryonic stage 7, RNA in situ); (embryonic stage 8, RNA in situ)
- Snr1: (embryonic stage 7, RNA in situ); (embryonic stage 8, RNA in situ)
- RpS12: (embryonic stage 7, RNA in situ); (embryonic stage 8, RNA in situ)
- CHES-1-like: (embryonic stage 7, RNA in situ); (embryonic stage 8, RNA in situ)
- CG5498: (embryonic stage 8, RNA in situ); (embryonic stage 7, RNA in situ)
- Bap111: (embryonic stage 7, RNA in situ); (embryonic stage 8, RNA in situ)
- CG1103: (embryonic stage 7, RNA in situ); (embryonic stage 4, RNA in situ); 3 more
- fd19B (forkhead domain 19B): (embryonic stage 5, RNA in situ); (embryonic stage 4, RNA in situ); 1 more
- CG17328 (uncharacterized protein): (embryonic stage 7, RNA in situ); (embryonic stage 8, RNA in situ)
- tmod: (embryonic stage 8, RNA in situ); (embryonic stage 7, RNA in situ)
- Rrp1: (embryonic stage 7, RNA in situ); (embryonic stage 8, RNA in situ)
- apt (apontic): (embryonic stage 6, RNA in situ); (embryonic stage 7, RNA in situ); 3 more
- Tep4: (embryonic stage 7, RNA in situ); (embryonic stage 8, RNA in situ)
- Ance: (embryonic stage 8, RNA in situ); (embryonic stage 5, in situ reporter) PMID:10075933; 1 more

Structure: anterior endoderm anlage
Region of cells of the early embryo that will invaginate from the anterior ventral embryo during gastrulation to form the anterior part of the endoderm (Campos-Ortega and Hartenstein, 1997). It is a precursor to the anterior midgut (Campos-Ortega and Hartenstein, 1997).
Identifier: FBbt:00000210
Synonyms: anterior midgut anlage
Parent terms: is a endoderm anlage
